GO term: receptor guanylyl cyclase signaling pathway
Species: Xenopus tropicalis
Database: Gene Ontology annotations
Description: The series of molecular signals initiated by an extracellular ligand binding to a receptor on the surface of the target cell where the receptor possesses guanylyl cyclase activity, and converts GTP to cGMP upon activation, and ending with the regulation of a downstream cellular process, e.g. transcription.
Identifier: GO:0007168
Synonyms: receptor guanylate cyclase signaling pathway; receptor guanylyl cyclase signalling pathway
Parent terms: is a enzyme-linked receptor protein signaling pathway
Aspect: biological process
Evidence codes: IBA biological aspect of ancestor

Genes annotated directly: involved in, IBA (12):
gucy2c, gucy2d, gucy2f, gucy2g, LOC100489435, LOC100496629, LOC101732477, LOC101732945, nppb, nppc, npr1, npr2
